Col24a1
Mus musculus, miEAA, miRTarBase mature

microRNAs (5):
- mmu-let-7e-5p
- mmu-miR-1912-3p
- mmu-miR-338-5p
- mmu-miR-466i-3p
- mmu-miR-669f-3p
